# MP:0001716 abnormal placenta labyrinth morphology

Organism: Mus musculus
Source: Enrichr library MGI Mammalian Phenotype 2017
Set type: genes associated with a phenotype

Genes (76):
ERVFRD-1, Mpi, Dusp9, Map2k1, Abca1, Rtl1, Prdm1, Etv2, Gcm1, Emg1, Calcrl, Egfr, Egln1, Fbxw8, Hsd17b2, Ss18, Llgl2, Braf, Trip12, Dlk1, Pak4, Slk, Met, Myh9, Tgfbr1,
Cdx2, Rspo3, Fgg, Mapk1, Snx13, Hus1, Birc6, Fzr1, Arap3, Ubp1, Med1, Ern1, Adm, Raf1, Sp3, Pparg, Dlx3, Mapk7, Syna, Hand1, Il11ra1, Spint1, Rictor, Plk2, Ggnbp2,
Mir127, Notch2, Itgb1, Atf2, Asb4, Tgif1, Socs3, Fosl1, Pbrm1, G6pdx, Wnt2, Chm, Gab1, Hsp90ab1, Setd2, Cbs, Mapk14, Hsf1, Dlc1, Wnk1, Foxd3, Itgb3, Rxra, Epcam, Nsdhl,
Cdkn1c
